abdominal segment 5
Drosophila melanogaster, Alliance of Genome Resources curated wild-type expression

Fifth most anterior segment of the abdomen.

Identifier: FBbt:00000026
Parent terms: is a anterior abdominal segment
Child terms with annotated genes: embryonic abdominal segment 5 (6); adult abdominal segment 5 (1); abdominal segment 5 anterior compartment (1)

Genes expressed here (2):
- nub (nubbin): (embryonic stage 13, RNA in situ) PMID:1685891; (embryonic stage 12, RNA in situ) PMID:1685891
- pdm2 (POU domain protein 2): (embryonic stage 13, RNA in situ) PMID:1685891; (embryonic stage 12, RNA in situ) PMID:1685891

Further genes annotated to more specific terms (8):
abd-A, CCAP-R, Dh31, Dh44, mir-iab-4, t, T48, Ubx
